# jejunum (part 3 of 3)

Organism: Sus scrofa
Source: TISSUES (Jensen lab), experiments channel; confidence from 1 to 5
Aspect: BrendaTissueOBO

The section of the small intestine that comprises the first two fifths beyond the duodenum and that is larger, thicker-walled, and more vascular and has more circular folds than the ileum.

Genes annotated directly: confidence 1, Array, continued:
MTHFSD MTMR1 MTMR10 MTMR11 MTMR14 MTMR2 MTMR3 MTMR7 MTMR9 MTO1 MTPAP MTR MTREX MTSS1 MTSS2 MTUS1 MTX1 MVP MX1 MX2 MXD4 MXI1 MYADM MYB MYCBP2
MYD88 MYH1 MYH14 MYH15 MYLK MYNN MYO10 MYO1E MYO1G MYO5A MYO5B MYO6 MYO7B MYO9A MYOF MYSM1 N4BP1 N4BP2 NAA10 NAA15 NAA25 NAA30 NAA35 NAA50 NAA60
NAAA NAALADL2 NAB2 NABP1 NABP2 NACC1 NADSYN1 NAGA NAGK NAGS NALF2 NAMPT NAP1L1 NAPA NAPG NARS1 NASP NAV1 NAV3 NAXE NBEAL1 NBEAL2 NBL1 NBN NBR1
NCAM1 NCAPD2 NCAPD3 NCAPG2 NCAPH NCBP1 NCBP2 NCBP3 NCEH1 NCF1 NCK1 NCKAP1 NCKAP1L NCKAP5L NCL NCOA2 NCOA3 NCOA4 NCOA5 NCOR2 NCS1 NCSTN NDEL1 NDFIP1 NDST2
NDUFA10 NDUFA3 NDUFA8 NDUFA9 NDUFAB1 NDUFAF3 NDUFB1 NDUFB11 NDUFB2 NDUFB4 NDUFB5 NDUFB6 NDUFB9 NDUFS1 NDUFS2 NDUFS6 NDUFS7 NECAP2 NECTIN3 NEDD1 NEDD4 NEDD4L NEDD8 NEDD9 NEIL1
NEIL3 NEK6 NEK7 NEK9 NELFB NELFE NEMF NEMP2 NEO1 NES NF1 NFASC NFATC2 NFIB NFKB1 NFKBIA NFKBIE NFKBIL1 NFKBIZ NFS1 NFX1 NFXL1 NFYB NFYC NGEF
NGLY1 NHEJ1 NHERF2 NHLRC2 NHS NHSL1 NIBAN1 NIBAN2 NICN1 NID1 NIF3L1 NIFK NIPBL NIPSNAP1 NIPSNAP3A NIT1 NKAPD1 NKD1 NKG7 NKRF NLRC5 NLRP12 NLRP6 NMD3 NME4
NME6 NME7 NMT1 NNT NOL11 NOL12 NOL3 NOL4L NOM1 NONO NOP10 NOP53 NOP58 NOTCH2 NOTCH4 NOVA1 NOVA2 NPAS2 NPC1 NPC1L1 NPC2 NPEPL1 NPEPPS NPL NPPC
NPR1 NPW NQO2 NR1D1 NR1D2 NR1H2 NR1H4 NR2C2 NR2C2AP NR2F2 NR3C1 NR4A3 NR5A2 NRARP NRBF2 NRBP1 NRDC NREP NRF1 NRIP1 NRM NRP1 NRROS NRSN2 NSD2
NSDHL NSF NSFL1C NSL1 NSUN2 NT5C NT5C2 NT5DC1 NT5DC2 NT5E NTAN1 NTAQ1 NTN1 NTN5 NTRK3 NUB1 NUBP1 NUCB1 NUDC NUDCD1 NUDT17 NUDT21 NUDT7 NUGGC NUMA1
NUP133 NUP153 NUP155 NUP205 NUP210 NUP214 NUP50 NUP62 NUP85 NUP98 NUS1 NXF1 NXN NXT2 OAF OBSL1 OCRL OFD1 OGA OGDH OGFOD1 OGFOD2 OGFOD3 OGFRL1 OGT
OIP5 OPA1 OPTN OR51E1 OR51E2 OR51F2 OR6V1 ORAI3 ORC1 ORC4 ORMDL1 ORMDL3 OSBPL3 OSCAR OSMR OSR2 OSTC OSTF1 OSTM1 OTOP2 OTUD4 OXCT1 OXR1 OXSR1 P2RX5
P2RY10 P2RY13 P4HA1 PA2G4 PABIR2 PABPC1L PABPC4 PABPN1L PACC1 PACSIN2 PAEP PAF1 PAFAH1B1 PAFAH1B2 PAFAH1B3 PAFAH2 PAG1 PAK6 PALS1 PAN2 PAN3 PANK2 PANK3 PANK4 PAPPA
PARD3B PARD6B PARG PARK7 PARL PARM1 PARN PARP1 PARP11 PARP12 PARP16 PARP4 PARP8 PARVA PARVG PATZ1 PAX2 PAX5 PAXBP1 PBK PBX1 PBXIP1 PCBD1 PCBP4 PCCB
PCF11 PCGF2 PCIF1 PCK1 PCNX1 PCNX4 PCOLCE PCSK1N PCSK5 PCSK7 PCYOX1 PCYT1A PDAP1 PDCD11 PDCD1LG2 PDCD4 PDCD5 PDCL3 PDE12 PDE3A PDE4B PDE5A PDE6D PDE8A PDE9A
PDGFC PDGFD PDGFRA PDIK1L PDK1 PDK3 PDLIM5 PDP1 PDPK1 PDPR PDS5B PDSS1 PDSS2 PDXK PDZD8 PDZK1 PEA15 PEAK1 PEBP1 PECAM1 PECR PEMT PERM1 PES1 PEX1
PEX19 PEX5 PEX6 PFAS PFKFB2 PFKFB4 PFKL PFN2 PGAM2 PGAM5 PGAP6 PGD PGM1 PGM2 PGM2L1 PGRMC1 PGS1 PHACTR3 PHB1 PHB2 PHC3 PHETA1 PHETA2 PHEX PHF11
PHF19 PHF2 PHIP PHKA2 PHLDA1 PHLDA2 PHLPP2 PHRF1 PHTF2 PHYHIPL PI4K2A PI4KA PI4KB PIGA PIGC PIGN PIGO PIGP PIGT PIGU PIGV PIH1D1 PIK3C2A PIK3C2B PIK3R1
PIK3R5 PIM1 PINX1 PIP4K2A PIP4K2C PIP4P1 PIP5K1A PIP5KL1 PISD PITPNA PITPNB PITPNM2 PJA2 PKN2 PLA1A PLA2G2C PLA2G7 PLA2R1 PLAC8 PLB1 PLBD2 PLCB1 PLCB4 PLCG2 PLD1
PLEC PLEK2 PLEKHA1 PLEKHA2 PLEKHA3 PLEKHA5 PLEKHA6 PLEKHA8 PLEKHB2 PLEKHF1 PLEKHG2 PLEKHM1 PLEKHM2 PLEKHM3 PLEKHO1 PLGRKT PLIN1 PLIN3 PLK3 PLLP PLOD1 PLOD3 PLPBP PLPP4 PLPP5
PLS3 PLTP PLXNA1 PLXNA4 PLXNB3 PMPCB PNISR PNLIPRP2 PNOC PNP PNPLA2 POC1B POF1B POFUT4 POGK POGZ POLD2 POLD3 POLDIP3 POLG POLH POLR1D POLR1H POLR2A POLR2B
POLR2C POLR2F POLR2J POLR2M POLR3A POLR3C POLR3D POLR3GL POLR3K POM121C PON2 POP7 POPDC1 POPDC2 POPDC3 POSTN POT1 POU2AF1 POU2F1 PPARA PPARD PPARG PPARGC1A PPCS PPHLN1
PPIE PPIF PPIG PPIH PPIL2 PPIL4 PPIP5K1 PPM1F PPM1G PPM1L PPP1R10 PPP1R12B PPP1R12C PPP1R14D PPP1R15A PPP1R15B PPP1R16B PPP1R3D PPP1R7 PPP1R8 PPP2CB PPP2R1B PPP2R2A PPP2R5A PPP2R5C
PPP4R2 PPP4R3A PPP6C PPP6R1 PPP6R2 PPP6R3 PPT1 PPWD1 PRADC1 PRCC PRCP PRDM1 PRDM4 PRDX3 PREB PRELID3B PRELP PREP PREX1 PRIM1 PRIMA1 PRKAA1 PRKAG1 PRKAG2 PRKAR1A
PRKAR2B PRKCE PRKCH PRKCI PRKCQ PRKD2 PRKD3 PRKG1 PRKG2 PRLR PRM1 PRMT1 PRMT2 PRMT5 PRNP PROCR PRP4K PRPF3 PRPF39 PRPF40A PRPF6 PRPS1 PRR14L PRR15 PRR30
PRRT1 PRRT3 PRRX2 PRSS55 PRTFDC1 PRUNE1 PRUNE2 PSEN1 PSIP1 PSKH1 PSMA3 PSMA5 PSMB3 PSMB7 PSMB9 PSMC1 PSMC5 PSMC6 PSMD1 PSMD10 PSMD11 PSMD12 PSMD14 PSMD3 PSMD6
PSMD7 PSMD8 PSME4 PSMF1 PSPC1 PTAR1 PTBP2 PTGES PTGES2 PTGIS PTK2B PTPN1 PTPN11 PTPN12 PTPN13 PTPN14 PTPN18 PTPN3 PTPN4 PTPN9 PTPRA PTPRE PTPRK PTTG1 PTTG1IP
PUF60 PUM1 PUM2 PUM3 PUS1 PUS10 PWWP3A PXDC1 PXMP4 PYCARD PYGL PYROXD1 PYURF QPRT QRICH1 QTMAN R3HDM1 RAB11A RAB11FIP1 RAB11FIP2 RAB15 RAB17 RAB18 RAB19 RAB22A
RAB23 RAB25 RAB27A RAB2A RAB30 RAB31 RAB35 RAB3D RAB3GAP1 RAB3GAP2 RAB3IP RAB40B RAB4A RAB6A RAB8B RAB9A RABEP1 RABGAP1L RABGEF1 RABIF RAC2 RACGAP1 RAD18 RAD21 RAD51AP1
RAE1 RAI14 RALA RALB RALBP1 RALGAPA1 RALGDS RALGPS1 RALGPS2 RALY RAMP2 RAN RANBP10 RANBP9 RANGAP1 RAP1GAP2 RAP1GDS1 RAP2C RAPGEF1 RAPGEF2 RAPGEF5 RAPGEFL1 RAPH1 RARA RARS1
RASA2 RASAL2 RASGEF1A RASGRP3 RASSF4 RB1 RBBP5 RBBP6 RBBP7 RBKS RBL1 RBL2 RBM10 RBM15 RBM18 RBM22 RBM26 RBM38 RBM42 RBM48 RBM5 RBM6 RBM7 RBM8A RBMS1
RBPJ RC3H1 RC3H2 RCC2 RCOR1 RCOR3 RDH11 RDX REEP3 REL RELCH RELL1 RELN RELT REPS1 RERE REST RET RETNLB RETREG1 RETREG2 RETREG3 RETSAT REV3L REXO2
REXO5 RFC1 RFC2 RFC3 RFC4 RFC5 RFK RFLNA RFLNB RFWD3 RFX1 RFX7 RGL1 RGL2 RGMA RGPD4 RGS1 RGS10 RGS16 RGS2 RGS4 RGS6 RHBDD1 RHBDF2 RHEB
RHNO1 RHOA RHOB RHOD RHOF RHOJ RHOQ RHOT1 RHOU RHPN2 RIC1 RIC3 RICTOR RIDA RIF1 RILPL1 RIN3 RING1 RINL RIOK3 RIPK1 RIPK2 RIPK3 RIT1 RLIM
RMDN1 RMI2 RMND5A RNASE1 RNASEH2B RNASET2 RND3 RNF10 RNF103 RNF11 RNF111 RNF114 RNF115 RNF121 RNF125 RNF13 RNF139 RNF144A RNF145 RNF146 RNF149 RNF150 RNF152 RNF167 RNF170
RNF181 RNF19A RNF2 RNF224 RNF26 RNF38 RNF41 RNF44 RNF5 RNFT2 RNGTT RNPEPL1 ROBO1 ROCK1 ROCK2 RORA RPA3 RPAP2 RPE RPF2 RPL13A RPL21 RPL26L1 RPL27 RPL27A
RPL3 RPL32 RPL35 RPL38 RPL39 RPL7 RPP21 RPP25L RPP38 RPP40 RPRD1B RPRD2 RPS19 RPS2 RPS23 RPS25 RPS27A RPS27L RPS6KA1 RPS6KA3 RPS6KB1 RPS6KC1 RPS8 RPUSD3 RRAGC
RRAS RRBP1 RRM2 RRM2B RRP15 RRP1B RSAD2 RSC1A1 RSF1 RSL1D1 RSPRY1 RSRC2 RTCB RTF1 RTF2 RTL1 RTL6 RTN4IP1 RTN4R RTTN RUBCN RUFY2 RUMY1 RUNX1 RUNX3
RUVBL1 RUVBL2 RWDD4 RXRB RYBP RYK RYR2 S100A11 S100A14 S100A6 S1PR2 S1PR3 SACK1A SACM1L SAE1 SAMD4B SAMD8 SAP130 SAP30BP SAP30L SAR1A SARAF SARM1 SARS1 SASH3
SBDS SBF1 SBNO1 SBNO2 SC5D SCAF11 SCAF4 SCAF8 SCAI SCAMP2 SCAMP3 SCAND1 SCAPER SCARA3 SCARB1 SCART1 SCD SCD5 SCFD1 SCFD2 SCMH1 SCML1 SCO1 SCRN2 SCYL2
SDC2 SDCBP2 SDE2 SDF2 SDF4 SDK1 SDSL SEC11A SEC11C SEC14L1 SEC14L2 SEC16B SEC22A SEC22C SEC23A SEC23B SEC23IP SEC24B SEC24C SEC61A1 SEC61B SEC62 SEC63 SECISBP2 SECISBP2L
SELENON SELL SEM1 SEMA3B SEMA4D SEMA4G SEMA5A SEMA6A SEMA6D SEMA7A SENP1 SENP3 SENP5 SEPTIN1 SEPTIN11 SEPTIN2 SEPTIN5 SEPTIN7 SEPTIN9 SERINC1 SERINC3 SERPINB1 SERPINB9 SERPINE1 SERPINE2
SERPINF1 SERPINH1 SERTAD3 SESN1 SESN3 SETBP1 SETD2 SETD3 SETD5 SETD7 SETDB2 SETX SF3A3 SF3B4 SF3B6 SFMBT2 SFRP1 SFXN4 SGCD SGIP1 SGMS1 SGMS2 SGO2 SGPP1 SGPP2
SGSH SH2B3 SH2D3C SH3BGRL SH3BGRL2 SH3BP2 SH3BP5L SH3D19 SH3GLB1 SH3GLB2 SH3KBP1 SH3PXD2B SH3RF1 SH3YL1 SHANK1 SHARPIN SHC1 SHISA5 SHISA9 SHOC2 SHQ1 SHTN1 SIAE SIDT2 SIGIRR
SIK3 SIKE1 SIN3A SIPA1L1 SKA2 SKAP2 SKIC2 SKIC8 SKIL SKP2 SLA-DMB SLA2 SLAMF6 SLAMF7 SLC10A3 SLC10A7 SLC12A6 SLC12A7 SLC15A2 SLC16A1 SLC16A10 SLC16A13 SLC16A5 SLC17A5 SLC18A2
SLC18B1 SLC19A1 SLC1A5 SLC22A17 SLC22A23 SLC25A1 SLC25A12 SLC25A15 SLC25A16 SLC25A17 SLC25A24 SLC25A28 SLC25A29 SLC25A34 SLC25A35 SLC25A36 SLC25A37 SLC25A38 SLC25A4 SLC25A43 SLC25A44 SLC26A1 SLC28A1 SLC29A3 SLC2A10
SLC2A12 SLC2A2 SLC2A3 SLC2A4 SLC2A7 SLC2A8 SLC30A1 SLC30A10 SLC30A4 SLC30A5 SLC30A7 SLC30A9 SLC33A1 SLC33A2 SLC35A2 SLC35A3 SLC35A5 SLC35B1 SLC35B2 SLC35B3 SLC35B4 SLC35E2 SLC35E3 SLC35F2 SLC35F5
SLC35H1 SLC37A1 SLC37A4 SLC38A12 SLC38A2 SLC38A5 SLC38A6 SLC38A9 SLC39A1 SLC39A11 SLC39A14 SLC39A5 SLC39A7 SLC40A1 SLC41A2 SLC41A3 SLC43A2 SLC44A3 SLC45A3 SLC46A3 SLC4A7 SLC50A1 SLC51A SLC52A2 SLC5A4
SLC5A6 SLC5A9 SLC60A1 SLC60A2 SLC61A1 SLC6A17 SLC6A4 SLC6A6 SLC71A1 SLC7A8 SLC8A1 SLC8A2 SLC8B1 SLC9A1 SLC9A3 SLC9A6 SLC9A8 SLCO2B1 SLCO3A1 SLK SLMAP SLPI SMAD2 SMAD4 SMAD9
SMAP1 SMAP2 SMARCA2 SMARCA4 SMARCAD1 SMARCB1 SMARCC1 SMARCD1 SMARCD2 SMC2 SMC4 SMC6 SMG5 SMG7 SMIM11 SMIM15 SMNDC1 SMPD2 SMPD3 SMPD4 SMPDL3A SMS SMTN SMU1 SMYD2
SNAP23 SNAP29 SND1 SNF8 SNORC SNRK SNRNP200 SNRNP40 SNRNP48 SNRPA SNRPA1 SNRPC SNRPD2 SNRPE SNRPG SNW1 SNX1 SNX13 SNX14 SNX17 SNX19 SNX20 SNX25 SNX27 SNX29
SNX3 SNX30 SNX5 SNX7 SNX9 SOCS3 SOCS4 SOCS6 SOD2 SOD3 SORBS1 SORBS2 SORCS1 SORD SORL1 SORT1 SOS1 SOWAHB SOX13 SOX17 SOX9 SP1 SP110 SP2 SP4
SPAG5 SPAG9 SPAST SPATS2 SPATS2L SPCS3 SPECC1L SPG11 SPG7 SPI1 SPINT1 SPINT2 SPNS2 SPO11 SPOCK2 SPOCK3 SPOP SPOPL SPP1 SPPL2A SPPL3 SPRED1 SPRED2 SPRED3 SPRY1
SPTAN1 SPTLC1 SRBD1 SRC SRCAP SRD5A1 SREK1IP1 SRGAP2 SRP54 SRP68 SRP72 SRP9 SRPRB SRPX SRRT SRSF10 SRSF11 SRSF4 SRSF5 SRSF6 SRSF9 SRXN1 SS18 SS18L2 SSB
SSBP1 SSBP4 ssc-miR-1249 ssc-miR-199b-5p ssc-miR-296-5p ssc-miR-30a-5p ssc-miR-455-3p ssc-miR-769-3p ssc-miR-92a SSH1 SSH3 SSR1 SSR3 SSR4 SST SSTR5 SSX2IP ST13 ST14 ST3GAL1 ST3GAL2 ST3GAL3 ST6GALNAC4 ST7 ST7L
ST8SIA1 STAG2 STAM2 STAMBP STAMBPL1 STARD3 STARD7 STAT5A STAT5B STAU1 STAU2 STEAP3 STIL STIP1 STK10 STK16 STK17A STK25 STK26 STK35 STK38 STK40 STMN2 STOM STOML2
STOX2 STRADA STRADB STRBP STRN STRN4 STT3B STUB1 STX17 STX18 STX3 STX7 STXBP3 STXBP6 STYK1 STYX SUCLA2 SUCLG2 SUCO SUDS3 SULF2 SUN2 SUOX SUPT20H SUPT3H
SUPT4H1 SUPT5H SUPT7L SUPV3L1 SUSD3 SUSD6 SVIL SYAP1 SYF2 SYK SYMPK SYN2 SYNCRIP SYNE1 SYNE4 SYNGAP1 SYNGR1 SYNPO2 SYNPO2L SYPL1 SYT12 SYTL2 SZT2 TAB3 TADA1
TADA2A TADA2B TADA3 TAF1 TAF10 TAF15 TAF2 TAF4 TAF5L TAF9B TAL1 TANC2 TANGO2 TAOK2 TAPBPL TAPT1 TARBP1 TARDBP TASOR TATDN2 TAX1BP1 TAX1BP3 TBC1D1 TBC1D10A TBC1D13
TBC1D22A TBC1D22B TBC1D23 TBC1D5 TBC1D8 TBC1D9 TBCK TBL2 TBPL1 TBX3 TBXAS1 TC2N TCEA1 TCEANC TCERG1 TCF21 TCF25 TCF4 TCFL5 TCP1 TCTN1 TDG TDP2 TDRD3 TEAD1
TEAD3 TEAD4 TEC TEK TENM1 TENT5A TENT5C TEP1 TERF2 TERF2IP TES TESK1 TESK2 TET1 TET2 TET3 TEX261 TEX264 TFAM TFB1M TFE3 TFEB TFF3 TFG TFPT
TFRC TG TGFBR1 TGFBRAP1 THAP11 THBS1 THOC1 THOC2 THOC6 THOC7 THRA THRB THSD4 THSD7A THY1 TIA1 TIAL1 TIFA TIMCC TIMD4 TIMM50 TIMM8B TIMP1 TIMP3 TIPARP
TIPRL TJP1 TJP2 TKT TLCD3A TLK1 TLN1 TLR2 TLR4 TLR5 TLR8 TM2D2 TM2D3 TM4SF5 TM7SF3 TM9SF4 TMA7 TMBIM1 TMBIM4 TMC4 TMC7 TMCC3 TMCO1 TMED3 TMED4
TMED8 TMEFF2 TMEM106B TMEM115 TMEM120B TMEM127 TMEM128 TMEM131L TMEM135 TMEM139 TMEM140 TMEM141 TMEM144 TMEM154 TMEM160 TMEM165 TMEM167B TMEM170A TMEM175 TMEM176A TMEM176B TMEM181 TMEM183A TMEM184A TMEM184B
TMEM184C TMEM191C TMEM192 TMEM203 TMEM209 TMEM214 TMEM222 TMEM229B TMEM231 TMEM243 TMEM245 TMEM248 TMEM254 TMEM255A TMEM259 TMEM260 TMEM263 TMEM278 TMEM33 TMEM39A TMEM41A TMEM41B TMEM47 TMEM62 TMEM63B
TMEM68 TMEM70 TMEM86B TMEM87A TMEM92 TMEM98 TMLHE TMOD3 TMPRSS2 TMTC2 TMTC3 TMUB2 TMX1 TMX3 TMX4 TNC TNFAIP3 TNFAIP8 TNFRSF11A TNFRSF12A TNFRSF18 TNFRSF1A TNIP1 TNKS TNPO1
TNPO3 TNRC18 TNRC6A TNRC6B TNRC6C TNS1 TNS3 TOM1L1 TOMM20 TOMM34 TOMM7 TOP1 TOP2B TOR1AIP1 TOR1AIP2 TOR3A TOX TOX3 TOX4 TP23 TP53 TP53BP1 TP53INP2 TP53RK TPK1
TPM1 TPM2 TPP2 TPPP TPR TPRA1 TPST1 TPX2 TRA2A TRA2B TRABD TRADD TRAF1 TRAF3 TRAF4 TRAF5 TRAK2 TRAM2 TRANK1 TRAP1 TRAPPC14 TRAPPC2L TRAPPC4 TRAPPC6B TRAPPC8
TRAPPC9 TRARG1 TRAT1 TRDMT1 TRERF1 TRIAP1 TRIB1 TRIM14 TRIM15 TRIM23 TRIM24 TRIM25 TRIM26 TRIM33 TRIM39 TRIM40 TRIM47 TRIM8 TRIM9 TRIP11 TRMT10A TRMT112 TRMT2A TRMT6 TRPC4AP
TRPM6 TRPM7 TRPS1 TRRAP TRUB1 TRUB2 TSC1 TSC22D2 TSEN15 TSFM TSKU TSLIG3A TSN TSNAX TSPAN13 TSPAN14 TSPAN7 TSPO TSPYL1 TSPYL2 TSR3 TSTD1 TTC13 TTC14 TTC22
TTC28 TTC3 TTC31 TTC33 TTC39A TTC39C TTC7B TTC9C TTF2 TTI1 TTK TTL TTLL1 TTLL10 TTLL12 TTLL5 TTPAL TTYH2 TTYH3 TUBB1 TUBB4A TUBG2 TUBGCP2 TUFM TUFT1
TULP4 TUSC3 TUT4 TUT7 TVP23C TWF1 TWF2 TWSG1 TXN2 TXNDC11 TXNDC12 TXNDC5 TXNL1 TYROBP TYSND1 U2AF1L4 U2SURP UBA5 UBA6 UBA7 UBALD1 UBAP2L UBASH3B UBE2A UBE2C
UBE2D4 UBE2H UBE2K UBE2L6 UBE2N UBE2Q1 UBE2T UBE2W UBE2Z UBE3B UBE3C UBE4B UBFD1 UBL5 UBL7 UBP1 UBQLN4 UBR1 UBR2 UBTD1 UBTD2 UBTF UBXN1 UBXN2B UBXN4
UBXN7 UCHL3 UCK1 UCP2 UFC1 UFD1 UFL1 UFM1 UGCG UGGT1 UGP2 UHMK1 UHRF2 UIMC1 ULK1 UMPS UNC119 UNC45B UNC50 UNC5B UNK UPF3B UPRT UQCC2 UQCR10
UQCRC1 UQCRFS1 URM1 UROD UROS USF3 USO1 USP1 USP10 USP12 USP15 USP18 USP25 USP3 USP30 USP32 USP34 USP38 USP4 USP45 USP6NL USP8 UST UTP11 UTP23
UTP4 UTRN UXS1 VAC14 VAMP3 VAMP4 VAMP7 VAPA VARS2 VASH1 VAX1 VBP1 VCAM1 VCPIP1 VDR VEGFA VEZF1 VEZT VGLL3 VHL VIPR1 VIRMA VKORC1 VKORC1L1 VMA12
VMA21 VMP1 VNN1 VPS13A VPS13B VPS13D VPS26A VPS35 VPS35L VPS36 VPS37A VPS39 VPS41 VPS4A VPS53 VPS54 VPS72 VRK1 VSIG10 VSIG4 VSIR VSTM2A VTA1 VTI1A VTN
VWA5B2 WAPL WARS1 WASF2 WASHC1 WASHC4 WASL WBP1 WBP11 WDFY4 WDR12 WDR13 WDR20 WDR25 WDR26 WDR4 WDR43 WDR48 WDR55 WDR59 WDR62 WDR7 WDR70 WDR75 WDR76
WDR86 WDTC1 WFDC2 WFDC5 WHAMM WHR1 WIPI2 WNK1 WNT2B WRN WSB1 WSB2 WSCD1 WT1 WTAP WWC1 WWOX WWP1 WWP2 WWTR1 XBP1 XIAP XK XKR6 XPC
XPO1 XPO5 XPO6 XPO7 XPOT XRCC5 XRN1 XRN2 XYLT1 YAP1 YBX1 YBX3 YIPF1 YIPF2 YKT6 YPEL1 YPEL5 YWHAG ZBP1 ZBTB11 ZBTB20 ZBTB38 ZBTB39 ZBTB41 ZBTB43
ZBTB44 ZBTB47 ZBTB7A ZBTB7B ZBTB7C ZC3H12D ZC3H13 ZC3H14 ZC3H15 ZC3H7A ZCCHC14 ZCCHC17 ZCCHC2 ZCCHC24 ZCCHC7 ZDHHC14 ZDHHC16 ZDHHC17 ZDHHC20 ZDHHC3 ZDHHC6 ZDHHC7 ZDHHC9 ZEB2 ZFAND2B
ZFAND3 ZFAND5 ZFC3H1 ZFHX3 ZFP14 ZFP36L2 ZFP64 ZFYVE1 ZFYVE21 ZGPAT ZHX1 ZKSCAN1 ZMIZ1 ZMIZ2 ZMPSTE24 ZMYM2 ZMYM3 ZMYM4 ZMYM5 ZMYND11 ZMYND8 ZNF106 ZNF142 ZNF148 ZNF217
ZNF24 ZNF280B ZNF280C ZNF281 ZNF292 ZNF318 ZNF326 ZNF329 ZNF362 ZNF384 ZNF398 ZNF445 ZNF507 ZNF511 ZNF516 ZNF518B ZNF565 ZNF609 ZNF618 ZNF644 ZNF664 ZNF70 ZNF703 ZNF706 ZNF75D
ZNF800 ZNF827 ZNF831 ZNF862 ZNRF2 ZNRF3 ZRANB1 ZRANB2 ZSCAN26 ZSCAN29 ZSWIM6 ZXDC ZYG11B ZYX

Genes annotated directly: confidence 2, Array (977):
A0A287BDP1_PIG, A0A5G2QBT0_PIG, A0A5G2QCF0_PIG, A0A5G2QKX6_PIG, A1CF, ABCB1, ABCB10, ABCB7, ABCG2A, ABCG5, ABCG8, ABHD16A, ABHD2, ABLIM1, ACE, ACE2, ACO2, ACOX1, ACP2, ACP5, ACSL3, ACSS1, ACTA2, ACTC1, ACTG1,
ACTG2, ACTN4, ACTR10, ACTR1A, ACTR3, ADAMDEC1, ADD3, ADGRE5, ADGRG7, ADIPOR2, ADNP, AFF2, AGFG1, AGPAT2, AGPS, AIMP1, AKAP13, AKR1A1, AKR7A2, ALDH18A1, ALDH9A1, ALDOB, ALG10, ALG11, ANKRD13A,
ANKRD17, ANKRD40CL, ANKRD52, ANKRD9, ANO6, ANTXR2, ANXA11, ANXA2, ANXA4, AP1G1, AP2M1, AP3M1, APEX1, APH1A, APLP2, APOA1, APOA4, APOB, APP, ARCN1, AREL1, ARF1, ARF6, ARFGAP3, ARHGAP35,
ARHGAP5, ARID2, ARL6IP1, ARL6IP6, ARPC1A, ARPC1B, ARPC3, ARPC4, ARPC5, ARPC5L, ARRB2, ARRDC4, ARSA, ARVCF, ASAH2, ASIC1, ASS1, ATAD1, ATAT1, ATF4, ATF6B, ATF7IP, ATG4A, ATP10B, ATP11B,
ATP1B1, ATP2A3, ATP2B1, ATP5F1A, ATP5MC2, ATP5MC3, ATP5PB, ATP6V0C, ATP6V0E1, ATP6V1A, ATP6V1E1, ATP8B1, ATXN1, B4GALT1, B4GALT5, BACH2, BAIAP2L2, BAZ2B, BCL2L11, BCL2L15, BCL7C, BCLAF1, BHLHE40, BIRC6, BLNK,
BMPR2, BNIP3, BNIP3L, BPNT1, BRAF, BRD2, BRI3BP, BRK1, BSG, BTBD3, BTBD7, BUB3, BZW1, C15orf48, C1orf115, C1QA, C1QB, C1QC, C3, C4BPA, C6, C9, CA13, CACUL1, CALM1,
CAP1, CAPZB, CASP3, CAV1, CBX3, CCAR1, CCDC186, CCDC25, CCL25, CCL5, CCNB1, CCND2, CCNT2, CCNY, CCSER2, CD164, CD2, CD2AP, CD37, CD3D, CD47, CD53, CD79A, CD79B, CD86,
CD9, CDC27, CDC42, CDC45, CDH17, CDIPT, CDK4, CDS2, CEBPD, CERS2, CES1, CES3, CETN2, CFH, CFLAR, CHCHD2, CHP1, CHPF2, CIB1, CIDEB, CKB, CKMT1A, CLDN3, CLDN4, CLDND1,
CLEC2D, CLIC5, CLINT1, CLTC, CMBL, CMIP, CMPK1, CNDP2, CNGB1, CNIH4, CNOT1, CNOT6L, CNOT8, CNOT9, COL6A1, COL6A2, COL6A3, COMT, COPA, COPG1, COPZ1, CORO2A, COX4I1, COX5A, COX6A1,
COX7A2, COX7A2L, CPPED1, CPS1, CSDE1, CSNK2A1, CST3, CSTB, CSTF2T, CTNNB1, CTRC, CTSB, CTSC, CTSH, CTSS, CTSZ, CUL3, CXCL12, CYB5B, CYBB, CYBRD1, CYC1, CYFIP2, CYP2D6, CYP3A22,
CYTH1, DAB1, DAD1, DAZAP2, DBNDD2, DCAF7, DCN, DCTN4, DCTPP1, DDOST, DDR1, DDX17, DDX6, DEGS1, DENND1B, DENND2D, DGAT1, DGCR2, DKC1, DNAJA2, DNAJB11, DNAJC3, DNASE1L1, DNASE1L3, DOCK8,
DPEP1, DPP4, DPY30, DSG2, DUSP5, DYNLL1, DYNLL2, DYNLRB1, DYNLT1, DYRK1A, EBF1, ECE2, ECHDC2, EDF1, EEF1B2, EIF2A, EIF3H, EIF3K, EIF3L, EIF4A1, EIF4A2, EIF4EBP2, EIF4G1, EIF4G3, EIF5,
EIF5A, EIF6, ELOVL5, ENO1, ENPEP, ENTPD7, EPB41L4B, EPCAM, EPHX1, EPRS1, EPS8L3, ERCC3, ERGIC2, ERP44, ESD, ETS1, ETV6, EWSR1, EXOC1, EXOC2, EXOC4, EXOSC7, EXT1, EZR, F11R,
F1RNZ2_PIG, F1S4M2_PIG, F1STV2_PIG, FABP1, FABP2, FABP6, FAM102A, FAM3B, FAXDC2, FBXL20, FBXL5, FBXO21, FBXO8, FCGBP, FCGRT, FCN2, FDFT1, FEM1B, FH, FHL1, FLNB, FLOT1, FN1, FOXK2, FOXN3,
FOXO1, FOXO3, FRYL, FUBP1, FUS, FUT8, FYCO1, FYN, FZD5, G3BP1, GABARAP, GAL3ST1, GANAB, GBA2, GBP2, GDI2, GET4, GFPT1, GGN, GHITM, GHSR, GLG1, GLTP, GLUD1, GMFB,
GNA13, GNAI2, GNG2, GOLM1, GOLPH3L, GOSR1, GOSR2, GOT2, GP2, GPA33, GPAT4, GPX2, GRK3, GRN, GSC2, GSK3B, GSR, GSTA1, GTF2A2, GUCA2B, GZMA, GZMB, H1-3, H2AC12, H2AC20,
H2AC21, H2AW, H2AZ1, H3-3A, HACD2, HACD3, HADH, HDAC1, HDGF, HIF1A, HIGD2A, HIPK1, HMBOX1, HMGB1, HMGN4, HNF4A, HNRNPA1, HNRNPA2B1, HNRNPC, HNRNPF, HNRNPK, HNRNPL, HNRNPUL1, HPSE, HSD17B12,
HSD17B8, HSP90AA1, HSP90AB1, HSP90B1, HSPA5, HSPD1, HTRA1, HUWE1, I3LBH4_PIG, ID2, IDH3G, IFI30, IFNGR1, IGBP1, IGF1, IGF2, IKZF2, IKZF3, ILRUN, IRF3, ISG12(A), ISG15, IST1, ITPA, ITPK1,
ITPR2, JMJD1C, JOSD1, JPT1, JPT2, KANK4, KARS1, KCMF1, KCNJ13, KIF5B, KLF5, KMO, KMT2A, KMT2E, KPNB1, KRTCAP2, LAMTOR5, LAPTM4A, LAPTM4B, LARP1, LBP, LCAT, LCLAT1, LCP1, LDHB,
LENG8, LGALS2, LGALS3, LGALS8, LGMN, LIMA1, LOC100127131, LOC100152536, LOC100157285, LOC100512174, LOC100513291, LOC100513889, LOC100515348, LOC100515554, LOC100517166, LOC100517524, LOC100520273, LOC100521229, LOC100521743, LOC100522887, LOC100624648, LOC100624650, LOC100625897, LOC100626318, LOC100739719,
LOC102164863, LOC102165761, LOC106504368, LPCAT3, LRCH4, LTA4H, LUM, LUZP1, LY6G5B, LYZ, MAB21L3, MACF1, MAL2, MAOA, MAPK1, MAPK1IP1L, MAPRE1, MAPRE2, MAX, MBD2, MBNL1, MCL1, MCM2, MCOLN2, MDH1,
MEA1, MEAF6, MED13, MED13L, MEF2D, MEP1A, MEP1B, MEX3C, MGAM2, MGAT4A, MICU2, MIEN1, MINK1, MIR328, MLEC, MLF2, MMADHC, MME, MMP1, MORF4L1, MPZL1, MRM1, MRPL17, MRPL49, MRPS10,
MRPS21, MSL3, MSMO1, MSN, MTCL2, MTDH, MTTP, MUC2, MXD1, MYBL1, MYBL2, MYH11, MYL12A, MYL9, MYO1A, MYO1D, NACA, NCK2, NCOA1, NCOA6, ND4L, NDFIP2, NDRG1, NDUFA12, NDUFB8,
NDUFS4, NDUFV2, NDUFV3, NELFCD, NFAT5, NFE2L1, NFE2L2, NHERF1, NISCH, NKTR, NLK, NME1, NOS2, NPTN, NR1I2, NRAS, NSD3, NUCKS1, NUDT4, NUFIP2, OAS1, OAS2, OAT, ODF2, OLA1,
OLFM4, OR13G1, ORMDL2, OTC, OTUD5, OXA1L, PABPC1, PABPN1, PAK1, PAK2, PAPOLA, PAPSS2, PARP14, PARP2, PARP3, PBX2, PCBP1, PCBP2, PCLAF, PCMTD1, PCNA, PDCD6IP, PDE4D, PDHA1, PDIA3,
PDIA4, PDIA6, PEDS1, PEPD, PERP, PFKFB3, PFKP, PFN1, PGAM1, PGAP1, PGK1, PGM5, PGP, PGRMC2, PHF20L1, PHYH, PI3, PIAS1, PICALM, PIGB, PIGR, PIK3AP1, PIK3C3, PKIG, PLD3,
PLK1, PLOD2, PLP2, PLPP1, PLPP2, PLPP3, PLS1, PLXNC1, PNRC1, PNRC2, POLR2G, PPA1, PPIA, PPIB, PPIL3, PPM1A, PPM1B, PPP1CB, PPP1CC, PPP1R12A, PPP1R2, PPP2R1A, PPP3CA, PPP3CB, PPP4R3B,
PPT2, PRAP1, PRDM2, PRKAB2, PRKAR2A, PRKCA, PRORP, PRPF8, PRR13, PRRC2A, PRRC2C, PRSS36, PSAP, PSENEN, PSMA4, PSMB1, PSMB4, PSMB6, PSME1, PSME2, PSME3, PTBP3, PTDSS1, PTEN, PTP4A1,
PTPRC, PXK, QDPR, QKI, R3HDM2, RAB10, RAB14, RAB1A, RAB27B, RAB5A, RAB7A, RACK1, RAD23B, RALGAPB, RANBP1, RARRES2, RASGRP1, RASSF2, RB1CC1, RBCK1, RBM39, RBM47, RBMX, RBP2, RCSD1,
REEP6, REG4, RER1, RGS5, RHBDD2, RHOH, RIGI, RNF4, RNPS1, ROMO1, RPL10A, RPL12, RPL14, RPL19, RPL24, RPL34, RPL36AL, RPL4, RPL5, RPL6, RPLP1, RPN1, RPS18, RPS24, RPS27,
RPS4X, RPS5, RPS6, RPS7, RPS9, RPSA, RRAGA, RTN3, S100G, SAP18, SAT1, SCARB2, SCIN, SCLY, SCPEP1, SDC4, SDCBP, SDHA, SEC24D, SEC31A, SEL1L, SELENOF, SERBP1, SERP1, SERTAD2,
SET, SF3A1, SF3B1, SF3B3, SFT2D1, SGK1, SGPL1, SI, SLA-11, SLA-6, SLA-DMA, SLA-DQA, SLA-DQB1, SLAIN2, SLC10A2, SLC13A1, SLC13A2, SLC15A1, SLC1A1, SLC25A11, SLC25A3, SLC26A3, SLC26A6, SLC27A4, SLC28A2,
SLC29A1, SLC2A5, SLC30A6, SLC35G1, SLC39A4, SLC39A9, SLC3A1, SLC3A2, SLC44A1, SLC49A4, SLC4A4, SLC51B, SLC5A8, SLC6A19, SLC6A8, SLC7A7, SLC9A2, SLIRP, SMARCA5, SMC3, SMPDL3B, SNU13, SOD1, SON, SOS2,
SP3, SPARC, SPARCL1, SPCS2, SPINK1, SPINK4, SPTLC2, SQLE, SQOR, SREBF2, SRF, SRGN, SRI, SRPK1, SRPRA, SRRM2, SRSF1, SRSF2, SRSF3, SRSF7, ssc-miR-150, ssc-miR-181d-5p, ssc-miR-202-5p, ssc-miR-499-5p, SSR2,
ST6GAL1, STAT1, STAT2, STAT3, STIM1, STK17B, STK24, STT3A, STX16-NPEPL1, STX5, SUCLG1, SUMO2, SURF4, SUZ12, SYNJ2BP, SZRD1, TAB2, TACC1, TAGLN, TAGLN2, TAOK1, TAOK3, TAP1, TBCD, TBL1XR1,
TCF7L2, TCN2, TFF2, TGFBR2, THRAP3, TIMP2, TLDC2, TLE4, TLR3, TM4SF4, TM9SF2, TM9SF3, TMC5, TMED10, TMED2, TMEM131, TMEM236, TMEM37, TMEM45A, TMEM45B, TMEM54, TMEM59, TMEM9B, TMIGD1, TMUB1,
TNFRSF1B, TNKS2, TOMM22, TOP2A, TP53INP1, TPCN1, TPD52, TPI1, TRAK1, TRAM1, TRIOBP, TRIP12, TSC22D1, TSC22D3, TSPAN1, TSPAN3, TTBK1, TUBA4A, TUBB, TXN, TXNDC15, TXNIP, TXNRD1, TYMS, UBA1,
UBA3, UBALD2, UBAP2, UBB, UBE2J1, UBE2L3, UBE4A, UBLCP1, UBN2, UBR4, UCHL5, UGDH, UGT1A6, UPP1, UQCRC2, USF1, USP22, USP24, USP7, USP9X, UVRAG, VAPB, VCL, VCP, VDAC2,
VDAC3, VIM, VPS28, VPS29, VPS4B, WAC, WASHC5, WBP1L, WDR82, WIPF1, WIPF2, XPNPEP1, XPNPEP2, YEATS2, YIPF3, YWHAH, YWHAQ, YWHAZ, ZAR1, ZBTB17, ZBTB22, ZC3HAV1, ZFP36L1, ZMAT2, ZNF207,
ZNF652, ZZEF1

Genes annotated directly: confidence 3, Array (80):
LOC100513868 ND3 UBD ND4 IDH2 LOC100154071 COX3 LOC100519675 COX2 SDHB FTL HSPA8 SELENOP DDX39B CEACAM18 ssc-miR-10a-5p TMSB4X ATP5F1B PTMA ITM2C SLA-DRB1 CFL1 YWHAB AOC1 EIF4H
SLC7A9 LOC100621389-5 CLCA4 ATP5IF1 JAK1 RPS12 NUDT3 COX1 LGALS9 CYTB ARPC2 LAMP2 TM4SF20 MUC13 GPI ITM2B REG3G LOC100737113 RPS3 VIL1 EEF1A1 RPL8 FKBP1A KRT8 ACTB
TMSB10 ATP1A1 LOC100158121-2 JCHAIN ND5 B2M MDH2 GAPDH HLA-DRA KRT20 SLC31A1 ATP6 SLC5A1 ACTR2 A0A286ZUD7_PIG PKM ND2 BAG6 SLC44A4 ATP8 GNAS SLC25A5 ND1 SLA-2 ATP5MC1
CLCA1 TMBIM6 PRDX1 ANPEP LGALS4

Identifier: BTO:0000657
Parent terms: part of small intestine
